microRNA set: GO0045059 positive thymic t cell selection
Species: Mus musculus
Database: miEAA, miRWalk GO mature

microRNAs (5):
mmu-miR-124-3p, mmu-miR-133a-3p, mmu-miR-17-5p, mmu-miR-1a-3p, mmu-miR-425-5p
